inositol-1,3,4-trisphosphate 6-kinase activity
Gallus gallus, Gene Ontology annotations

Catalysis of the reaction: 1D-myo-inositol 1,3,4-trisphosphate + ATP = 1D-myo-inositol 1,3,4,6-tetrakisphosphate + ADP + H+.

Identifier: GO:0052725
Synonyms: inositol 1,3,4-trisphosphate 6-kinase activity
Parent terms: is a inositol trisphosphate kinase activity
Aspect: molecular function
Evidence codes: IBA biological aspect of ancestor; IEA electronic annotation; ISS sequence or structural similarity

Genes annotated directly (1):
- ITPK1 (inositol-tetrakisphosphate 1-kinase): enables, IEA; IBA; ISS
